GO term: pronephric duct development
Species: Xenopus laevis
Database: Gene Ontology annotations
Description: The process whose specific outcome is the progression of the pronephric duct over time, from its formation to the mature structure. The pronephric duct collects the filtrate from the pronephric tubules and opens to the exterior of the pronephric kidney.
Identifier: GO:0039022
Parent terms: is a nephric duct development; part of pronephros development
Aspect: biological process
Evidence codes: IEP expression pattern; ISS sequence or structural similarity

Genes annotated directly (2):
- mecom.S (MDS1 and EVI1 complex locus S homeolog): acts upstream of or within, ISS
- grem1.L (gremlin 1, DAN family BMP antagonist L homeolog): acts upstream of or within, IEP PMID:9660951
